Cell type: Epithelial cell, Colon
Species: Homo sapiens
Database: CellMarker 2.0
Cell Ontology: CL:0000066
Papers: Intra- and Inter-cellular Rewiring of the Human Colon during Ulcerative Colitis. Cell 2019 (PMID 31348891) | Transcriptome-Wide Association Study for Inflammatory Bowel Disease Reveals Novel Candidate Susceptibility Genes in Specific Colon Subsites and Tissue Categories. Journal of Crohn's & colitis 2021 (PMID 34286847) | Aberrant activation of the CD45-Wnt signaling axis promotes stemness and therapy resistance in colorectal cancer cells. Theranostics 2021 (PMID 34522210) | Single-Cell Analysis Reveals Unexpected Cellular Changes and Transposon Expression Signatures in the Colonic Epithelium of Treatment-Naive Adult Crohn's Disease Patients. Cellular and molecular gastroenterology and hepatology 2022 (PMID 35158099)
Tissue: Colon
Condition: normal

Marker genes (31):
- ASCL2 (achaete-scute family bHLH transcription factor 2): experiment (PMID 31348891)
- ATG5 (autophagy related 5): experiment (PMID 35158099)
- BEST4 (bestrophin 4): experiment (PMID 31348891)
- C8G (complement C8 gamma chain): experiment (PMID 34286847)
- CA1 (carbonic anhydrase 1): experiment (PMID 31348891)
- CCL13 (C-C motif chemokine ligand 13): experiment (PMID 31348891)
- CCL20 (C-C motif chemokine ligand 20): experiment (PMID 31348891)
- CCL7 (C-C motif chemokine ligand 7): experiment (PMID 31348891)
- CDC25C (cell division cycle 25C): experiment (PMID 31348891)
- CHGA (chromogranin A): experiment (PMID 31348891)
- CLDN4 (claudin 4): experiment (PMID 34286847)
- EPCAM (epithelial cell adhesion molecule): experiment (PMID 34522210)
- FABP1 (fatty acid binding protein 1): experiment (PMID 31348891)
- HCK (HCK proto-oncogene, Src family tyrosine kinase): experiment (PMID 31348891)
- LEFTY1 (left-right determination factor 1): experiment (PMID 31348891)
- LGR5 (leucine rich repeat containing G protein-coupled receptor 5): experiment (PMID 31348891)
- MUC2 (mucin 2, oligomeric mucus/gel-forming): experiment (PMID 31348891)
- PPM1G (protein phosphatase, Mg2+/Mn2+ dependent 1G): experiment (PMID 35158099)
- PRDX5 (peroxiredoxin 5): experiment (PMID 35158099)
- PTPRC (protein tyrosine phosphatase receptor type C): reported as CD45; experiment (PMID 34522210)
- RBP2 (retinol binding protein 2): experiment (PMID 31348891)
- SCGN (secretagogin, EF-hand calcium binding protein): experiment (PMID 31348891)
- SKAP2 (src kinase associated phosphoprotein 2): experiment (PMID 35158099)
- SLC26A2 (solute carrier family 26 member 2): experiment (PMID 31348891)
- SLC26A3 (solute carrier family 26 member 3): experiment (PMID 31348891)
- TAGLN2 (transgelin 2): experiment (PMID 35158099)
- TFF1 (trefoil factor 1): experiment (PMID 31348891)
- TNFRSF11A (TNF receptor superfamily member 11a): experiment (PMID 31348891)
- TRIM31 (tripartite motif containing 31): experiment (PMID 34286847)
- TRPM5 (transient receptor potential cation channel subfamily M member 5): experiment (PMID 31348891)
- UBD (ubiquitin like modifier D): experiment (PMID 34286847)
